# GO0021846 cell proliferation in forebrain

Organism: Mus musculus
Source: miEAA, miRWalk GO mature

microRNAs (21):
mmu-let-7b-5p mmu-miR-124-3p mmu-miR-141-3p mmu-miR-149-5p mmu-miR-15a-5p mmu-miR-16-5p mmu-miR-17-5p mmu-miR-192-5p mmu-miR-196a-5p mmu-miR-19b-3p mmu-miR-200a-3p mmu-miR-200b-3p mmu-miR-200c-3p mmu-miR-215-5p mmu-miR-26a-5p mmu-miR-301b-3p mmu-miR-324-3p mmu-miR-429-3p mmu-miR-758-3p mmu-miR-7b-5p mmu-miR-9-5p
